Organism: Homo sapiens
Source: miEAA, GO Annotations indirect mature

microRNAs (384):
hsa-let-7b-5p hsa-let-7e-5p hsa-miR-1-3p hsa-miR-103a-3p hsa-miR-106a-5p hsa-miR-106b-5p hsa-miR-107 hsa-miR-10a-5p hsa-miR-10b-5p hsa-miR-1203 hsa-miR-1226-5p hsa-miR-1233-5p hsa-miR-1236-3p hsa-miR-1238-3p hsa-miR-124-3p hsa-miR-1247-3p hsa-miR-1250-3p hsa-miR-1255b-2-3p hsa-miR-1262 hsa-miR-1266-5p hsa-miR-1277-5p hsa-miR-128-3p hsa-miR-1283 hsa-miR-1284 hsa-miR-1288-3p
hsa-miR-129-5p hsa-miR-1292-3p hsa-miR-1296-3p hsa-miR-1302 hsa-miR-1304-3p hsa-miR-1305 hsa-miR-130b-3p hsa-miR-130b-5p hsa-miR-1321 hsa-miR-133a-3p hsa-miR-134-3p hsa-miR-138-2-3p hsa-miR-145-5p hsa-miR-149-3p hsa-miR-149-5p hsa-miR-150-5p hsa-miR-15a-5p hsa-miR-15b-5p hsa-miR-16-5p hsa-miR-17-5p hsa-miR-1827 hsa-miR-185-3p hsa-miR-186-3p hsa-miR-190a-3p hsa-miR-191-5p
hsa-miR-1910-3p hsa-miR-192-3p hsa-miR-192-5p hsa-miR-195-5p hsa-miR-1972 hsa-miR-19a-3p hsa-miR-19b-3p hsa-miR-202-5p hsa-miR-205-3p hsa-miR-208a-5p hsa-miR-208b-5p hsa-miR-20a-5p hsa-miR-20b-5p hsa-miR-21-5p hsa-miR-211-3p hsa-miR-2115-5p hsa-miR-215-5p hsa-miR-216a-3p hsa-miR-216a-5p hsa-miR-218-5p hsa-miR-219a-1-3p hsa-miR-219b-3p hsa-miR-223-5p hsa-miR-2276-3p hsa-miR-2392
hsa-miR-23b-3p hsa-miR-24-3p hsa-miR-2467-3p hsa-miR-25-3p hsa-miR-2682-3p hsa-miR-26b-5p hsa-miR-297 hsa-miR-29a-3p hsa-miR-300 hsa-miR-302a-3p hsa-miR-302b-3p hsa-miR-302c-3p hsa-miR-302d-3p hsa-miR-302e hsa-miR-302f hsa-miR-30a-5p hsa-miR-3125 hsa-miR-3126-5p hsa-miR-3153 hsa-miR-3158-5p hsa-miR-3160-5p hsa-miR-3163 hsa-miR-3169 hsa-miR-3183 hsa-miR-3184-5p
hsa-miR-3186-5p hsa-miR-3187-3p hsa-miR-3190-5p hsa-miR-3198 hsa-miR-32-5p hsa-miR-329-3p hsa-miR-331-3p hsa-miR-335-3p hsa-miR-335-5p hsa-miR-337-3p hsa-miR-33a-5p hsa-miR-34a-5p hsa-miR-3609 hsa-miR-3612 hsa-miR-3613-3p hsa-miR-362-3p hsa-miR-3622a-3p hsa-miR-3622b-3p hsa-miR-363-3p hsa-miR-3664-3p hsa-miR-3665 hsa-miR-367-3p hsa-miR-3672 hsa-miR-3678-3p hsa-miR-3681-3p
hsa-miR-371a-5p hsa-miR-371b-5p hsa-miR-372-3p hsa-miR-372-5p hsa-miR-373-3p hsa-miR-373-5p hsa-miR-375-3p hsa-miR-377-5p hsa-miR-3915 hsa-miR-3916 hsa-miR-3924 hsa-miR-3925-3p hsa-miR-3926 hsa-miR-3928-3p hsa-miR-3940-5p hsa-miR-3941 hsa-miR-3942-3p hsa-miR-3942-5p hsa-miR-409-3p hsa-miR-423-5p hsa-miR-424-5p hsa-miR-4257 hsa-miR-4269 hsa-miR-4270 hsa-miR-4284
hsa-miR-4287 hsa-miR-4294 hsa-miR-4298 hsa-miR-4300 hsa-miR-4309 hsa-miR-4311 hsa-miR-432-5p hsa-miR-4323 hsa-miR-4325 hsa-miR-4421 hsa-miR-4424 hsa-miR-4436b-5p hsa-miR-4438 hsa-miR-4441 hsa-miR-4476 hsa-miR-448 hsa-miR-4482-3p hsa-miR-4485-5p hsa-miR-4493 hsa-miR-449b-3p hsa-miR-4507 hsa-miR-4510 hsa-miR-4518 hsa-miR-4529-5p hsa-miR-455-3p
hsa-miR-4633-5p hsa-miR-4639-3p hsa-miR-4640-5p hsa-miR-4645-5p hsa-miR-4648 hsa-miR-4653-3p hsa-miR-4659a-3p hsa-miR-4659a-5p hsa-miR-4659b-3p hsa-miR-4659b-5p hsa-miR-4668-5p hsa-miR-4673 hsa-miR-4684-5p hsa-miR-4685-3p hsa-miR-4695-5p hsa-miR-4700-3p hsa-miR-4701-3p hsa-miR-4703-5p hsa-miR-4707-5p hsa-miR-4722-5p hsa-miR-4723-3p hsa-miR-4726-5p hsa-miR-4727-3p hsa-miR-4728-5p hsa-miR-4729
hsa-miR-4731-5p hsa-miR-4735-5p hsa-miR-4739 hsa-miR-4751 hsa-miR-4753-3p hsa-miR-4753-5p hsa-miR-4755-3p hsa-miR-4756-5p hsa-miR-4768-3p hsa-miR-4768-5p hsa-miR-4772-3p hsa-miR-4776-3p hsa-miR-4789-5p hsa-miR-4795-5p hsa-miR-4796-3p hsa-miR-488-3p hsa-miR-497-5p hsa-miR-5010-5p hsa-miR-5011-5p hsa-miR-508-5p hsa-miR-511-3p hsa-miR-512-3p hsa-miR-516a-3p hsa-miR-516b-3p hsa-miR-5189-3p
hsa-miR-5195-3p hsa-miR-5197-3p hsa-miR-519a-3p hsa-miR-519b-3p hsa-miR-519c-3p hsa-miR-519d-3p hsa-miR-520a-3p hsa-miR-520b-3p hsa-miR-520c-3p hsa-miR-520d-3p hsa-miR-520e-3p hsa-miR-520g-3p hsa-miR-520h hsa-miR-526b-3p hsa-miR-544a hsa-miR-548ac hsa-miR-548ah-5p hsa-miR-548bb-3p hsa-miR-548c-3p hsa-miR-548d-3p hsa-miR-548h-3p hsa-miR-548s hsa-miR-548u hsa-miR-548z hsa-miR-552-5p
hsa-miR-558 hsa-miR-5580-5p hsa-miR-5582-5p hsa-miR-5584-5p hsa-miR-5587-3p hsa-miR-5589-5p hsa-miR-5590-5p hsa-miR-5591-5p hsa-miR-567 hsa-miR-5691 hsa-miR-5693 hsa-miR-5699-3p hsa-miR-574-5p hsa-miR-587 hsa-miR-603 hsa-miR-607 hsa-miR-6077 hsa-miR-6081 hsa-miR-6085 hsa-miR-6086 hsa-miR-6090 hsa-miR-6127 hsa-miR-6129 hsa-miR-6130 hsa-miR-6133
hsa-miR-615-3p hsa-miR-616-5p hsa-miR-617 hsa-miR-619-5p hsa-miR-635 hsa-miR-6499-3p hsa-miR-650 hsa-miR-6504-3p hsa-miR-6505-3p hsa-miR-6506-5p hsa-miR-6511a-5p hsa-miR-6515-3p hsa-miR-6516-5p hsa-miR-653-5p hsa-miR-656-3p hsa-miR-665 hsa-miR-670-3p hsa-miR-6715b-5p hsa-miR-6726-3p hsa-miR-6726-5p hsa-miR-6728-3p hsa-miR-6729-3p hsa-miR-6732-3p hsa-miR-6733-3p hsa-miR-6733-5p
hsa-miR-6734-5p hsa-miR-6736-3p hsa-miR-6736-5p hsa-miR-6739-5p hsa-miR-6740-5p hsa-miR-6741-3p hsa-miR-6741-5p hsa-miR-6754-5p hsa-miR-6758-3p hsa-miR-676-5p hsa-miR-6763-3p hsa-miR-6768-3p hsa-miR-6769b-3p hsa-miR-6774-5p hsa-miR-6778-5p hsa-miR-6780b-3p hsa-miR-6781-3p hsa-miR-6785-5p hsa-miR-6787-3p hsa-miR-6794-3p hsa-miR-6800-3p hsa-miR-6805-3p hsa-miR-6807-5p hsa-miR-6808-5p hsa-miR-6809-3p
hsa-miR-6813-5p hsa-miR-6817-3p hsa-miR-6819-3p hsa-miR-6826-5p hsa-miR-6827-5p hsa-miR-6829-5p hsa-miR-6833-3p hsa-miR-6834-5p hsa-miR-6838-5p hsa-miR-6839-3p hsa-miR-6840-3p hsa-miR-6843-3p hsa-miR-6847-5p hsa-miR-6848-3p hsa-miR-6849-3p hsa-miR-6856-3p hsa-miR-6859-5p hsa-miR-6864-3p hsa-miR-6867-3p hsa-miR-6867-5p hsa-miR-6873-3p hsa-miR-6873-5p hsa-miR-6875-3p hsa-miR-6875-5p hsa-miR-6876-5p
hsa-miR-6877-3p hsa-miR-6883-5p hsa-miR-6890-3p hsa-miR-6893-5p hsa-miR-6895-5p hsa-miR-7-5p hsa-miR-7110-3p hsa-miR-7113-3p hsa-miR-7114-5p hsa-miR-7151-3p hsa-miR-7161-5p hsa-miR-7162-5p hsa-miR-759 hsa-miR-766-3p hsa-miR-769-3p hsa-miR-7703 hsa-miR-8055 hsa-miR-8066 hsa-miR-8087 hsa-miR-8485 hsa-miR-888-5p hsa-miR-891b hsa-miR-892c-3p hsa-miR-892c-5p hsa-miR-9-3p
hsa-miR-920 hsa-miR-92a-3p hsa-miR-92b-3p hsa-miR-93-5p hsa-miR-940 hsa-miR-95-5p hsa-miR-9500 hsa-miR-98-5p hsa-miR-99b-5p

microRNA set: regulation of TOR signaling (GO:0032006)
